Organism: Mus musculus
Source: DoRothEA, low-confidence levels D and E
Confidence scale: A (highest, curated) to E (lowest, predicted from motifs or co-expression)

Confidence E, negative mode of regulation (1):
Tgfbr2

Confidence E, positive mode of regulation (360):
1810010H24Rik, 9930012K11Rik, Abhd4, Ablim2, Acbd4, Acbd7, Acot10, Acot9, Actr1b, Adamts10, Adss, Afg3l2, Agbl5, Akt1, Alad, Anapc13, Anapc16, Ankrd12, Apoo, Arpc1b, Asah1, Ascc1, Ascc2, Asf1a, Asph,
Atg2a, Atg4d, Atosb, Atp6v0d1, Avpi1, Avpr2, Azin1, Azin2, Bace2, Baiap2l1, Bbs9, BC005624, Bub1b, C1ql1, Ca5b, Carhsp1, Carm1, Cars2, Casc3, Cbln1, Ccdc107, Ccdc167, Ccdc92, Cct2, Cd164l2,
Cd46, Cd82, Cdhr1, Cep63, Ces1b, Ces1c, Ces1d, Ces1g, Ces1h, Ces2a, Ces2b, Ces2c, Ces2e, Ces2f, Ces2g, Chad, Chd4, Chst12, Ciao2b, Cilp2, Cirbp, Cks1b, Clasrp, Clcnka, Clcnkb,
Cldn3, Clic4, Cmc1, Cnnm2, Cnot8, Cntnap4, Copg2, Coro1c, Coro7, Cpeb4, Crb3, Ctag2, Ctag2l1, Ctag2l2, Ctdsp2, Cul3, Cxcl16, Cyp51, Dact3, Dalrd3, Dcaf11, Dcbld2, Ddah2, Ddit4, Ddx54,
Denr, Dhx35, Dmrt1, Dnajb1, Dnajc1, Dnajc9, Dock5, Dot1l, Dpagt1, Drc3, Dtd1, Dusp18, Dynlt1a, Dynlt1b, Dynlt1c, Dynlt1f, Ebna1bp2, Eepd1, Efcab11, Efnb3, Eif3j1, Eif3j2, Elavl1, Ell, Ergic3,
Ero1b, Evi5l, Eya3, Fam107b, Fam167a, Fbxl19, Fbxo22, Fcho1, Fgd1, Fgfr3, Fhad1, Foxc2, Frmd8, Fscn1, Fzr1, Gdf6, Gfy, Gmcl1, Golga5, Golm2, Gpr68, Gtf2f2, H2bc14, Hacl2, Hemk1,
Hexd, Hexim1, Hey2, Hivep3, Hook3, Hpca, Hsd17b10, Hsd17b14, Hsd17b8, Hycc1, Idh1, Idh3a, Impdh1, Inpp4a, Irf6, Irs4, Itfg1, Jarid2, Kcnip2, Kcnk13, Kidins220, Kit, Klc3, Klf13, Klhl5,
Klrg2, Kncn, L1cam, L3mbtl1, Ldoc1, Lonrf1, Lpin1, Lrif1, Lrrc32, Lrsam1, Lsm3, Ltbp4, Ltk, Lyar, Lypla1, Lzts3, Mad2l2, Madd, Mafk, Mageb1, Mageb18, Mageb2, Mageb3, Magi3, Mark2,
Mb, Mbd2, Mbtps1, Mcrs1, Mdga2, Metrn, Mfsd12, Mindy1, Mkln1, Mlec, Mospd3, Mroh2a, Mrpl33, Mrps6, Mtmr12, Myadm, Mylip, Myo9a, Ndufaf3, Nectin2, Nfya, Niban3, Nkx2-3, Nlrp14, Nme9,
Nova2, Ntf5, Nucb1, Nxn, Oard1, Oaz1, Odad1, Papolg, Pcgf5, Pde1c, Pdlim7, Per1, Phf13, Phf20, Phkb, Pip4p1, Pisd, Plcd3, Pld6, Plekhg5, Pltp, Pnrc1, Por, Pou2f3, Ppfia1,
Ppp1r26, Ppp2r2a, Prdm1, Prune1, Psen1, Ptov1, Ptpn12, Ptprn2, Rab17, Rab39a, Rabep2, Rad51b, Ralb, Rapgef3, Raver1, Rbm34, Rest, Rev1, Rflna, Rhbdf2, Rita1, Rnf138, Rnf138rt1, Rnf2, Rnf38,
Rtbdn, Rtn2, Runx3, Sc5d, Selenoo, Selenos, Senp8, Septin10, Setd5, Sigmar1, Slc19a3, Slc25a10, Slc2a4, Slc39a11, Slc4a2, Slc5a3, Slc71a2, Slc8b1, Smarca4, Snai1, Snx8, Sod1, Sowahc, Spata13, Sppl2b,
Stxbp2, Suco, Swi5, Synj1, Tapbp, Tbc1d13, Tbc1d2, Tdp1, Tecr, Tesk1, Tesk2, Tex30, Timm50, Tiparp, Tlr5, Tmed1, Tmed3, Tmem102, Tmem120a, Tmem44, Tmem82, Tmem86a, Tmub2, Tmx4, Tnfsf9,
Tom1l2, Tprn, Trappc14, Triqk, Trp53bp1, Trpv3, Tusc3, Twsg1, Tyro3, Tyw1, Ubl3, Unkl, Urb1, Usp20, Usp42, Utp25, Vldlr, Wasf3, Wasl, Wdr90, Wee1, Xlr5a, Xlr5b, Xlr5c, Xpc,
Zap70, Zbtb49, Zfand2b, Zfp239, Zfp335, Zfp664, Zfp687, Zfp787, Zmynd15, Znrf4

Transcription factor: Klf14 (Kruppel-like transcription factor 14)
